Set: GOBP_CYTOKINE_PRECURSOR_PROCESSING
Species: Mus musculus
Database: MSigDB 2026.2.Mm, GO biological process
Description: cytokine precursor processing
Exact source: GO:0140447

Members (5):
- Adam17 (a disintegrin and metallopeptidase domain 17)
- Cma1 (chymase 1, mast cell)
- Furin (furin, paired basic amino acid cleaving enzyme)
- Casp1 (caspase 1)
- Pcsk5 (proprotein convertase subtilisin/kexin type 5)
